GO term: efflux transmembrane transporter activity
Species: Saccharomyces cerevisiae S288C
Database: Gene Ontology annotations
Description: Enables the transfer of a specific substance or related group of substances from the inside of the cell to the outside of the cell across a membrane.
Identifier: GO:0015562
Synonyms: efflux permease activity; efflux transporter activity
Parent terms: is a transmembrane transporter activity
Child terms with annotated genes: L-amino acid efflux transmembrane transporter activity (3); borate efflux transmembrane transporter activity (3)
Aspect: molecular function
Evidence codes: IBA biological aspect of ancestor; IMP mutant phenotype

Genes annotated directly (3):
- SYG1 (Syg1p): enables, IBA
- QDR3 (Qdr3p): enables, IMP (has input bleomycin) PMID:15649438; IMP (has input quinidine) PMID:15649438
- QDR1 (multidrug transporter): enables, IMP (has input bleomycin) PMID:15649438; IMP (has input quinidine) PMID:15649438

Further genes annotated to more specific terms (5):
BOR1 ATR2 ATR1 AQR1 QDR2
